abnormality of the middle ear ossicles
Homo sapiens, Harmonizome dataset GWASdb SNP-Phenotype Associations

An abnormality of the middle-ear ossicles (three small bones called malleus, incus, and stapes) that are contained within the middle ear and serve to transmit sounds from the air to the fluid-filled labyrinth (cochlea). (Human Phenotype Ontology, HP_0004452)

Link: http://jjwanglab.org/gwasdb/gwasdb2/gwasdb2/go_trait/HP:0004452
Set type: phenotype
Association: gene-phenotype associations by manual GWAS curation
Measurement: genetic association by data aggregation from genome-wide association and other genetic association studies

Genes (49):
HLA-DRA NOTCH4 HLA-DPA1 STAT4 TNPO3 PSORS1C1 AGER TNXB CD247 TNIP1 HLA-DPB1 RELN SOX5 HSPA1L WHR1 HLA-DQB2 ZNF383 MSH5 GRB10 TSBP1 PRRC2A OPCML ZNF527 CDH18 DYSF
SMAD3 CNDP2 DGKQ RBMS3 ASAP1 ZNF423 SLIT3 GALNT17 CACNA2D1 SFSWAP ARMC9 TSPAN16 IRAK2 NOL10 CHODL NPAS3 ZNF585A C1QB CDYL2 SUSD3 CADPS2 FBXO32 HPGDS IL12RB2
